Kinase: HASPIN (histone H3 associated protein kinase)
Species: Homo sapiens
Database: KEA3, STRING library
Content: functional partners from STRING

Associated proteins (616):
A1BG-AS1, ACR, ACVR1, ADCK1, ADK, AHCTF1, ANAPC7, ANK2, ANLN, APAF1, AR, ARHGAP11A, ARHGAP39, ARHGEF39, ASF1B, ASPM, ATAD2, ATM, ATP1A4, ATR, AURKA, AURKB, AURKC, BCKDK, BCL2L12,
BIRC2, BIRC3, BIRC5, BIRC6, BIRC7, BIRC8, BORA, BRCA1, BRCA2, BRIP1, BUB1, BUB1B, BUB3, CAMK1, CAMK1D, CAMKMT, CAPZA3, CASK, CASP3, CASP8, CBX2, CBX3, CCNA1, CCNA2, CCNB1,
CCNB2, CCNE1, CCNF, CD226, CDC14A, CDC20, CDC25A, CDC25C, CDC45, CDC6, CDC7, CDCA2, CDCA3, CDCA4, CDCA5, CDCA7, CDCA8, CDK1, CDK10, CDK11A, CDK11B, CDK12, CDK14, CDK16, CDK18,
CDK19, CDK2, CDK20, CDK4, CDK6, CDK7, CDK8, CDK9, CDKN3, CDR2L, CDT1, CENPA, CENPB, CENPC, CENPE, CENPF, CENPH, CENPI, CENPN, CENPP, CENPS, CENPT, CENPU, CENPW, CEP55,
CHAF1A, CHAF1B, CHEK1, CHEK2, CHTF18, CHURC1, CIP2A, CKAP2, CKAP2L, CKS1B, CKS2, CLK1, CLK2, CLK3, CLK4, CLSPN, CNKSR3, CRISP2, CRK, CSNK2A1, CSNK2A2, CSNK2A3, CTR9, CYCS, DAPK3,
DAZL, DBF4, DDIAS, DDX11, DEPDC1, DEPDC1B, DHFR, DIAPH3, DLGAP5, DMRT1, DNA2, DNAJC1, DNAJC2, DNMT1, DPPA2, DSCC1, DSN1, DTL, DYNLRB2, DYRK1A, DYRK1B, DYRK2, DYRK3, E2F1, E2F7,
E2F8, ECT2, EHMT1, EME1, EPS15, EPS15L1, ERCC6L, ESCO1, ESCO2, ESPL1, EXO1, EZH2, FAHD1, FAM53B, FANCB, FANCD2, FANCI, FAR1, FAR2, FAS, FASLG, FASTKD4, FBL, FBXL6, FBXO5,
FEN1, FIGNL1, FLT3, FOXM1, GAK, GAS2L3, GCNT1, GEN1, GINS1, GINS2, GNA11, GNA12, GNA13, GNA14, GNA15, GNAI1, GNAI2, GNAI3, GNAL, GNAO1, GNAQ, GNAS, GNAT1, GNAT2, GNAT3,
GNAZ, GP9, GRK1, GRK2, GRK3, GRK4, GRK5, GRK6, GRK7, GTSE1, H2AB1, H2AB2, H2AB3, H2AC1, H2AC11, H2AC12, H2AC13, H2AC16, H2AC17, H2AC18, H2AC20, H2AC21, H2AC25, H2AC4, H2AC6,
H2AC8, H2AJ, H2AX, H2AZ1, H2AZ2, H2BC21, H3-3A, H3-3B, H3-4, H3-5, H3-7, H3C1, H3C10, H3C12, H3C13, H3C14, H3C15, H3C2, H3C7, H3C8, H4C1, H4C11, H4C12, H4C13, H4C14,
H4C15, H4C16, H4C2, H4C3, H4C4, H4C5, H4C6, H4C8, H4C9, HIPK4, HIRA, HJURP, HMMR, HTR1A, HTR2C, HUS1B, IFNB1, IFT122, INCENP, ING1, ING2, ING3, IPO4, IQGAP3, ITGAE,
KAT2A, KCNJ11, KCNJ4, KCNJ6, KIF11, KIF14, KIF15, KIF18A, KIF18B, KIF20A, KIF20B, KIF22, KIF23, KIF24, KIF2A, KIF2C, KIF4A, KIFC1, KLHL21, KNL1, KNSTRN, KNTC1, KPNA2, KPNA6, KPNA7,
LAMTOR5, LDHC, LIG1, LIN9, LMNB1, LMNB2, LRR1, MAD2L1, MAP2K1, MAP3K19, MAP3K4, MAPK15, MAPRE1, MASTL, MAU2, MCM10, MCM2, MCM3, MCM4, MCM5, MCM6, MCM7, MCM8, MED21, MELK,
MIS12, MIS18BP1, MKI67, MLF1, MMP14, MMP2, MMP9, MRPL2, MRPL24, MRPL35, MSH6, MTFR2, MYBL2, MYC, MYO19, NAIP, NASP, NCAPD2, NCAPG, NCAPG2, NCAPH, NDC1, NDC80, NEIL1, NEIL3,
NEK2, NEK5, NEK6, NEK7, NIM1K, NIPBL, NTRK1, NUF2, NUP205, NUSAP1, OIP5, ORC1, ORC4, ORC5, ORC6, OXSR1, P3H4, PAN3, PARPBP, PASK, PBK, PCNA, PDCD6, PDHA1, PDHA2,
PDPK1, PDPR, PDS5A, PDS5B, PELP1, PGK2, PHB2, PHF2, PHF8, PIAS4, PIM1, PIM2, PIM3, PIMREG, PITRM1, PKMYT1, PLAC1, PLK1, PLK2, PLK3, PLK4, PMEL, PNN, POC1A, POGZ,
POLA1, POLA2, POLD1, POLD2, POLD3, POLE, POLE2, POLQ, PPM1G, PPP1R2, PPP1R7, PPP4C, PRC1, PRIM1, PRIM2, PRKCG, PRKCQ, PRM2, PRR11, PSMC3IP, PSMD4, PSME4, PTEN, PTPA, PTTG1,
PXT1, R3HDM1, R3HDM2, RACGAP1, RAD21, RAD51, RAD51AP1, RAD54L, RCC1, RCC1L, RCC2, REC8, RECQL4, RECQL5, RFC3, RFC4, RFC5, RFWD3, RIOK1, RIOK2, RMI2, RNF152, RNF4, RNF5, RPL11,
RPL12, RPL13, RPL14, RPL15, RPL18, RPL18A, RPL23, RPL26, RPL26L1, RPL27, RPL32, RPL35A, RPL5, RPL6, RPL7, RPL7A, RPL8, RPL9, RPS11, RPS15, RPS17, RPS18, RPS2, RPS28, RPS3A,
RPS4X, RPS5, RPS6KA1, RPS6KA2, RPS6KA3, RPS6KA5, RPS7, RPS9, RRM1, RRM2, RSF1, RTEL1, RUMY1, RUMY2, RUMY3, RUMY4, SAC3D1, SACK1D, SAPCD2, SASS6, SCGB3A1, SCX, SCYL1, SCYL2, SCYL3,
SENP3, SETD1A, SETDB1, SGO1, SGO2, SHCBP1, SIK2, SIRT1, SKA1, SKA2, SKA3, SKP2, SLC13A5, SLC35G1, SMC2, SMC3, SMC4, SMCO4, SMG1, SP1, SPAG5, SPAG6, SPATA16, SPC24, SPC25,
SPDL1, SPOUT1, SPTSSA, SRPK1, SRPK3, STAG1, STAG2, STIL, STIMATE, STK17A, STK31, STK39, STMN1, STRA8, STRADA, STRADB, SUV39H1, SUV39H2, SYCP2, SYCP3, SYNRG, TACC3, TAF1L, TAF3, TAOK1,
TBCK, TCF19, TEKT1, TERT, TESK1, TFPI, TICRR, TIMELESS, TINAG, TIPIN, TK1, TKFC, TLK1, TNP2, TOP2A, TOP3B, TP53, TP53RK, TPX2, TRAIP, TRIB3, TRIP13, TROAP, TRRAP, TSSK1B,
TSSK3, TSSK4, TSSK6, TTBK2, TTK, TUBA1C, TUBGCP3, TUBGCP6, TXK, TYMS, UBA52, UBE2C, UBE2T, UFD1, UHRF1, UNG, UNK, USP16, USP9X, VARS1, VCP, VPS11, VRK1, VRK2, VRK3,
WAPL, WDHD1, WEE1, WEE2, WNK1, XIAP, YY1, YY2, ZCCHC10, ZKSCAN5, ZNF324B, ZNF367, ZNF791, ZW10, ZWILCH, ZWINT
